Gene list: Ulna and fibula hypoplasia of
Species: Homo sapiens
Database: Enrichr library Rare Diseases AutoRIF ARCHS4 Predictions
Set type: genes associated with a disease
Resource: https://amp.pharm.mssm.edu/geneshot/

Genes (200):
AC105339.1, ACVR2A, ANKRD6, AP006285.1, AP006285.2, ARHGEF26, ARID3A, ATAT1, ATCAY, ATP1A4, AUTS2, BEX1, BEX3, BEX4, BRD3, BTBD7P1, C2orf92, CCDC136, CDH2, CELF5, CENPV, CEP41, CHD7, CHRNA7, CMB9-22P13.1,
CPT1C, CRMP1, CSNK1E, CYTH2, DCLK2, DCX, DDAH2, DISP2, DNAJB7, DPYSL4, DPYSL5, DRAXIN, EFNB3, EFR3B, ELAVL2, ELAVL4, FAM110B, FAM227A, FGFBP3, FNBP1L, FOXG1, FZD3, GAREM2, GDAP1L1, GNG4,
GOLGA6L10, GPC2, GPM6A, GRK4, GSG1, GSTA4, GTF2IP1, GUSBP2, H3-3A, HCAR1, HES4, HMGCS1, HNRNPA1P54, IFT22, IFT81, IGDCC3, JAKMIP2, JAM2, JPT1, KIAA1210, KIAA1549, LINC02210, LRRC37A9P, LRRC49, LRRC4C,
LRRN2, MACROH2A2, MAGED4, MAGED4B, MAP1B, MAP2, MAP6, MARCKSL1, MEIS3, MEX3A, MEX3B, MEX3D, MLLT11, MORN4, MPPED2, MSANTD3-TMEFF1, MYEF2, MYT1L, NDUFV3, NEK5, NEUROD2, NFIA, NICOL1, NKAIN1, NOVA1,
NPAS3, NPIPB4, NR2F1, NRARP, NREP, ODAPH, PAAF1, PAFAH1B3, PAK3, PAK5, PCDHB1, PCDHB2, PCSK4, PFN2, PGAP1, PHF21B, PI4KAP1, PLCXD1, PNISR, POU3F2, POU3F3, POU3F4, PRR3, PTBP2, PTGIR,
RAD54L2, RCN2, RFX3, RGMA, RHBG, RND2, RNFT2, RP11-111M22.2, RP11-382A20.3, RP4-635E18.9, RP5-994D16.11, RPAIN, RPSAP48, RSKR, RUFY3, SAG, SBK1, SEMA5B, SERF1A, SETBP1, SKIDA1, SLC13A5, SLC29A4, SLITRK5, SNCAIP,
SNRNP35, SOX1, SOX12, SOX2, SRGAP3, SRSF12, ST8SIA1, ST8SIA2, STMN1, SUZ12P1, SVBP, TAGLN3, TCF23, TCF4, TCTN2, TENM4, TIA1, TLCD3B, TMEM108, TMEM191C, TMSB15A, TMSB15B, TPH1, TRIM36, TTC3,
TTYH1, TUBA1A, TUBAP2, TUBB2B, VANGL2, WDR17, WSB1, YIPF4, YWHAQP5, ZBTB8A, ZBTB8B, ZC2HC1A, ZC3H8, ZFHX4, ZNF286B, ZNF397, ZNF428, ZNF462, ZNF527, ZNF532, ZNF674, ZNF677, ZNF713, ZNF714, ZNF738
